Disease: campylobacteriosis
Species: Homo sapiens
Database: Rat Genome Database disease ontology annotations
Description: A primary bacterial infectious disease that results in infection located in intestine, has material basis in Campylobacter jejuni, which is transmitted by ingestion of contaminated food or water or transmitted by contact with infected people or animals. The infection has symptom diarrhea or has symptom dysentery, has symptom abdominal cramps and pain, and has symptom fever.
Identifier: DOID:13622
Synonyms: Campylobacter Infection; Campylobacter Infections
Parent terms: is a gastroenteritis; is a Gram-Negative Bacterial Infections
Evidence codes: ISO sequence orthology

Genes annotated directly (3):
- IL23A (interleukin 23 subunit alpha): ISO PMID:27322540; ISO PMID:27385977
- PIK3CG (phosphatidylinositol-4,5-bisphosphate 3-kinase catalytic subunit gamma): treatment, ISO PMID:23180818
- SLC11A1 (solute carrier family 11 member 1): ISO PMID:18656410
